cell development
Aspergillus nidulans FGSC A4, Gene Ontology annotations

The cellular developmental process in which a specific cell progresses from an immature to a mature state. Cell development start once cell commitment has taken place.

Identifier: GO:0048468
Parent terms: is a anatomical structure development; is a cellular developmental process; part of cell differentiation
Child terms with annotated genes: ascospore formation (25); metula development (1); phialide development (4)
Aspect: biological process
Evidence codes: IEA electronic annotation

Genes annotated directly (1):
- nudA (dynein heavy chain): involved in, IEA

Further genes annotated to more specific terms (29):
- ANIA_01848 (protein nosA)
- ANIA_02706 (putative cytochrome CYP56B1)
- ANIA_03148 (sporulation-specific 71 family protein)
- bimG
- ANIA_04636 (EI24 domain-containing protein)
- sar1 (Arf family GTPase sarA)
- abaA (transcription factor AbaA)
- ANIA_04997 (SEC14 family lipid-binding protein)
- ANIA_08244 (protein snaD)
- sur2 (sphingosine hydroxylase)
- MAT2 (protein MAT2)
- phiA
- rsmA (protein rsmA)
- grrA
- ANIA_00556 (MRX complex nuclease subunit)
- ANIA_04248 (EI24 domain-containing protein)
- ANIA_02224 (retromer subunit VPS17)
- ANIA_01359 (protein axl2)
- ANIA_01267 (protein hmbB)
- mpkB (mitogen-activated serine/threonine-protein kinase mpkB)
- tubB
- ANIA_00673 (actin-related protein 2)
- MAT1 (protein MAT1)
- ANIA_05656 (MFS transporter)
- laeA (protein laeA)
- tcsA
- ANIA_03594 (sorting nexin 1)
- ANIA_02707 (uncharacterized protein)
- acnA
